Organism: Homo sapiens
Source: miEAA, miRWalk GO mature

microRNAs (30):
hsa-miR-98-5p, hsa-miR-133b, hsa-miR-183-5p, hsa-miR-335-5p, hsa-miR-193b-3p, hsa-miR-10a-5p, hsa-miR-505-5p, hsa-miR-92a-3p, hsa-miR-186-5p, hsa-miR-103a-3p, hsa-miR-320a-3p, hsa-miR-30a-5p, hsa-miR-423-5p, hsa-miR-16-5p, hsa-mir-877, hsa-let-7a-5p, hsa-miR-562, hsa-miR-30b-5p, hsa-miR-149-5p, hsa-miR-744-5p, hsa-miR-10b-5p, hsa-miR-196a-5p, hsa-miR-766-3p, hsa-miR-155-5p, hsa-miR-100-5p,
hsa-miR-188-3p, hsa-miR-375-3p, hsa-miR-7-5p, hsa-miR-615-3p, hsa-let-7b-5p

microRNA set: GO0000045 autophagic vacuole assembly
